GO term: calcium-dependent protein serine/threonine phosphatase activity
Species: Mus musculus
Database: Gene Ontology annotations
Description: Catalysis of the reactions: protein serine phosphate + H2O = protein serine + phosphate; and protein threonine phosphate + H2O = protein threonine + phosphate. These reactions require the presence of calcium ions.
Identifier: GO:0004723
Synonyms: calcium-dependent protein serine/threonine phosphatase, intrinsic catalyst activity
Parent terms: is a protein serine/threonine phosphatase activity
Child terms with annotated genes: calmodulin-dependent protein phosphatase activity (5)
Aspect: molecular function
Evidence codes: IDA direct assay; IEA electronic annotation; IMP mutant phenotype; ISO sequence orthology; TAS traceable author statement

Genes annotated directly (4):
- Ppp2r3d (protein phosphatase 2 (formerly 2A), regulatory subunit B'', delta): enables, IDA PMID:27998980
- Ppp3ca (protein phosphatase 3, catalytic subunit, alpha isoform): enables, TAS; ISO; IEA
- Ppp3cb (protein phosphatase 3, catalytic subunit, beta isoform): enables, TAS; ISO; IEA
- Ppp3cc (protein phosphatase 3, catalytic subunit, gamma isoform): enables, IDA PMID:26429887; IMP PMID:26429887; IEA; ISO PMID:26429887

Further genes annotated to more specific terms (2):
Ppm1a, Ppm1f
